soft palate development
Canis lupus familiaris, Gene Ontology annotations

The biological process whose specific outcome is the progression of the soft palate from an initial condition to its mature state. This process begins with the formation of the structure and ends with the mature structure, whatever form that may be including its natural destruction. The soft palate is the posterior portion of the palate extending from the posterior edge of the hard palate.

Identifier: GO:0060023
Synonyms: palatum molle development; velum palatum development
Parent terms: is a animal gross anatomical part developmental process; part of secondary palate development
Aspect: biological process
Evidence codes: IEA electronic annotation

Genes annotated directly (2):
- FOXE1 (forkhead box E1): involved in, IEA
- SOX11 (SRY-box transcription factor 11): involved in, IEA
